Organism: Mus musculus
Source: singleCellBase
Tissue: Heart

Markers, PMID 29346760 (1):
- Cd209a (CD209a antigen)

Markers, PMID 29545365 (4):
Cd209a, Cd74, Flt3, H2-Eb1

Markers, PMID 30479344 (1):
Itgax

Markers, PMID 30912746 (2):
Cd209a, Itgam

Markers, PMID 30943771 (3):
Flt3, Itgax, Zbtb7c

Markers, PMID 31988506 (3):
Cd209a Flt3 Itgax

Markers, PMID 32130914 (2):
- Cd74 (CD74 antigen (invariant polypeptide of major histocompatibility complex, class II antigen-associated))
- H2ab1 (H2A.B variant histone 1)

Markers, PMID 32431172 (2):
- Cst3 (cystatin C)
- Septin3 (septin 3)

Markers, PMID 32431172 (1):
- Flt3 (FMS-like tyrosine kinase 3)

Markers, PMID 32431172 (2):
- Cacnb3 (calcium channel, voltage-dependent, beta 3 subunit)
- Il12b (interleukin 12b)

Markers, PMID 32621799 (9):
- Cd74 (CD74 antigen (invariant polypeptide of major histocompatibility complex, class II antigen-associated))
- Cst3 (cystatin C)
- H2-Aa (histocompatibility 2, class II antigen A, alpha)
- H2-Ab1 (histocompatibility 2, class II antigen A, beta 1)
- H2-DMa (histocompatibility 2, class II, locus DMa)
- H2-DMb1 (histocompatibility 2, class II, locus Mb1)
- H2-Eb1 (histocompatibility 2, class II antigen E beta)
- Naaa (N-acylethanolamine acid amidase)
- Plbd1 (phospholipase B domain containing 1)

Markers, PMID 32689904 (1):
- Flt3 (FMS-like tyrosine kinase 3)

Markers, PMID 32689904 (1):
- Flt3 (FMS-like tyrosine kinase 3)

Markers, PMID 32689904 (1):
- Flt3 (FMS-like tyrosine kinase 3)

Markers, PMID 32689904 (1):
- Flt3 (FMS-like tyrosine kinase 3)

Cell type: Dendritic cells, Heart
Subtypes: Cst3+Sept3+ dendritic cells; Il12b+Cacnb3+ dendritic cells
Papers: Single-Cell Transcriptional Profiling Reveals Cellular Diversity and Intercommunication in the Mouse Heart | Single-Cell RNA-Seq Reveals the Transcriptional Landscape and Heterogeneity of Aortic Macrophages in Murine Atherosclerosis | Macrophage-derived netrin-1 promotes abdominal aortic aneurysm formation by activating MMP3 in vascular smooth muscle cells | Single-cell expression profiling reveals dynamic flux of cardiac stromal, vascular and immune cells in health and injury | Adventitial Cell Atlas of wt (Wild Type) and ApoE (Apolipoprotein E)-Deficient Mouse Defined by Single-Cell RNA Sequencing
